Gene list: MP_ABNORMAL_MINIATURE_INHIBITORY_POSTSYNAPTIC_CURRENTS
Species: Mus musculus
Database: MSigDB 2026.2.Mm, Mammalian Phenotype Ontology
Description: defect in the size or duration of spontaneous currents detected in postsynaptic cells that occur in the absence of an inhibitory impulse
Exact source: MP:0009435

Members (64):
Adcy2, Arhgap32, Arhgef9, Arid1b, Atp1a3, Atp6v0a1, Baiap3, Bckdk, Cacna1b, Cacna2d2, Car1, Cc2d1a, Chd8, Clptm1, Clstn3, Cntnap4, Dlx6os1, Dnm1, Eif4ebp2, Eif4g1, Fgf13, Fgf7, Gabra1, Gabra2, Gabrb1,
Gabrb3, Gabrg2, Git1, Glra1, Gm41261, Grid2, Hgsnat, Igsf21, Igsf9, Iqsec3, Kcna2, Kctd13, Lhfpl4, Lhx6, Lrfn3, Mecp2, Men1, Nbea, Nlgn2, Nptn, Pacsin1, Plaa, Ptprt, Rab10, Rbfox3,
Rem2, Scn1a, Shank3, Slc6a3, Slc6a5, Slc9a9, Slitrk3, Stx1b, Syngap1, Tbr1, Trim3, Usp7, Vps54, Zdhhc7
